Organism: Homo sapiens
Source: Probes & Drugs

Targets (20):
- GSTM1 (glutathione S-transferase mu 1): inhibitor
- TBXA2R (thromboxane A2 receptor): cellular pActivity 4.61
- PDE3A (phosphodiesterase 3A): biochemical pActivity 4.97
- GSTA1 (glutathione S-transferase alpha 1): inhibitor
- NR1H4 (nuclear receptor subfamily 1 group H member 4): agonist; biochemical pActivity 4.35; cellular pActivity 4.3
- GSTA2 (glutathione S-transferase alpha 2): inhibitor
- GSTP1 (glutathione S-transferase pi 1): binding agent
- HPGDS (hematopoietic prostaglandin D synthase): inhibitor
- GSTM3 (glutathione S-transferase mu 3): inhibitor
- KSI: biochemical pActivity 4.8
- SLC10A2 (solute carrier family 10 member 2): cellular pActivity 5.2
- GSTT2B (glutathione S-transferase theta 2B): inhibitor
- GSTM5 (glutathione S-transferase mu 5): inhibitor
- GSTM4 (glutathione S-transferase mu 4): inhibitor
- GSTM2 (glutathione S-transferase mu 2): inhibitor
- GSTT1 (glutathione S-transferase theta 1): inhibitor
- GSTT2 (glutathione S-transferase theta 2 (gene/pseudogene)): inhibitor
- GPBAR1 (G protein-coupled bile acid receptor 1): agonist; biochemical pActivity 6.2; cellular pActivity 5.95
- FPR1 (formyl peptide receptor 1): antagonist; biochemical pActivity 4.0
- PCNA (proliferating cell nuclear antigen): other

Compound: DEOXYCHOLIC ACID
